# JDP2 (Jun dimerization protein 2)

Organism: Homo sapiens
Source: ChEA3, ARCHS4 co-expression library
Content: the 300 genes whose expression follows the factor's most closely across public RNA-seq samples

Co-expressed genes (300):
CEBPB, C5AR1, TYROBP, PLEKHO2, FCGRT, CD14, METRNL, C1QA, CSF1R, C1QC, OSCAR, GRN, SPI1, TLR2, EMILIN2, FCGR1BP, SLC15A3, TMEM119, SLC11A1, PILRA, AP5B1, CD68, ARAP1, LILRB2, CLEC7A,
HCK, TCIRG1, THEMIS2, SIRPA, TYMP, MYO9B, ALOX5, VSIG4, RNASET2, CTSZ, CEBPD, MAN2B1, DENND3, GAA, TMIGD3, RIN3, ITGAX, MAFB, MGAT1, SLC43A2, IFI30, UNC93B1, TBXAS1, LILRB4, AIF1,
STAB1, FCER1G, CD86, EHBP1L1, FOLR2, ZYX, SIGLEC9, GPX1, RCN3, TFE3, VASP, PTAFR, MS4A7, TNFRSF1B, ARRB2, C3AR1, ADAP2, FPR1, CXCL16, LAMP1, TNFSF13, SLCO2B1, LRRC25, TNFRSF1A, RHBDF2,
LYN, GNAI2, RXRA, BRI3, EFHD2, CD163, OLR1, FOSL2, LRP10, MMP9, NCF2, TREM2, SIGLEC10, PLCB2, SBNO2, FCGR3A, TLR4, CCR1, TREM1, PSAP, SH3BP2, ITGB2, PPP1R18, CD83, CYTH4,
FCGR1A, SIRPB2, NFAM1, LGALS9, LILRB3, HK3, SH3TC1, BCL3, C1QB, PLEKHM2, SLC16A3, LAPTM5, LILRA6, LILRB5, NCF4, CTSB, NPL, ACSL1, IFNGR2, LRP1, FBLN2, IL13RA1, CYBA, CD81, PRKCD,
HLX, MYO1F, PXDC1, LGMN, ADGRA2, CSF2RA, NCF1C, GMIP, KCNQ1, FMNL1, TRPM2, IL17RA, MCL1, RAB20, ENG, DOK3, PLEKHO1, SLC2A5, MRC2, PIK3R5, FGR, TRIM8, CTSS, LHFPL2, LY86,
LILRA2, RELT, TIMP2, GRINA, S100A11, RASGRP4, ITPRIP, NADK, MXRA8, CD300LB, IGSF6, PFKFB3, HLA-DRB1, ELF4, COL6A2, OGFRL1, RAPGEF1, SIGLEC5, ARHGAP27, PARVG, OGFR, OLFML2B, SECTM1, GAS6, SLC7A7,
LILRB1, ABCD1, NUCB1, PLAUR, RAB35, CD248, NCF1, IRAK3, MAP3K3, TSPAN4, MS4A6A, SMAP2, ADAM8, COL1A1, ZBTB7B, PLXDC2, TGFB1, RNASE6, SIGLEC14, NPC2, SLC49A3, TTC7A, MYADM, TWIST2, RARA,
HLA-DMA, CHMP4B, WAS, NINJ1, CAPG, MAPKAPK2, LAIR1, TLN1, ADGRE2, MVP, CFP, CD4, TBC1D2B, MAN2B2, CMKLR1, RAB7B, PALD1, FAM20C, STAT6, SPHK1, HBEGF, CYBRD1, PLXND1, NAGK, KIAA0930,
IL6R, TLR8, SH2B3, TOM1, P2RY13, SGK1, ITGAM, PPP1R9B, ARHGEF2, HMGB3P6, ACP5, IER5, ADORA3, NLRC4, ERP29P1, NCF1B, SIGLEC1, YWHAEP1, BST1, TFEB, RNF130, SLC12A9, PODN, AP1B1, PLBD1,
HMGN2P28, ADAM33, LILRA1, ANXA11, CYBB, HRH2, HNRNPKP4, HMOX1, HCLS1, RHOG, ZDHHC18, PHC2, TSPO, PREX1, FPR2, COL6A1, GAB2, CHST15, COL16A1, MMP14, DRAM1, PDGFRB, LILRA5, CTDSP1, UBTD1,
MS4A4A, THBD, HSPA7, STK40, ITGB5, MXD4, CHMP4BP1, RNF19B, ABTB1, SEMA4A, RAB5C, NAGA, SDHDP2, RRAS, PPP1R12C, SLC37A2, PTPN6, ATOSB, IMPDH1, CYFIP1, LTBP2, SIPA1, MPEG1, SH3BP1, PTPRE
